Organism: Mus musculus
Source: Gene Ontology annotations
Aspect: biological process
Evidence codes: IBA biological aspect of ancestor; IDA direct assay; IEA electronic annotation; IMP mutant phenotype; IPI physical interaction; ISO sequence orthology; ISS sequence or structural similarity

Genes annotated directly (30):
- Adcy5 (adenylate cyclase 5): involved in, ISS; IEA; ISO
- Cacna1a (calcium channel, voltage-dependent, P/Q type, alpha 1A subunit): acts upstream of or within, IDA (occurs in adrenal medulla chromaffin cell) PMID:8632762 | involved in, ISS; IEA; ISO
- Calcr (calcitonin receptor): acts upstream of or within, IDA PMID:9753683 | involved in, IBA; ISO
- Cckbr (cholecystokinin B receptor): involved in, ISS; IEA; ISO
- Ccl28 (C-C motif chemokine ligand 28): acts upstream of or within, IDA PMID:10781587
- Ccr10 (C-C motif chemokine receptor 10): acts upstream of or within, IDA PMID:10781587 | involved in, IBA
- Ccr8 (C-C motif chemokine receptor 8): involved in, IEA; IBA
- Cd24a (CD24a antigen): involved in, ISS; IEA; ISO; ISS PMID:2153173; 1 more
- Cd36 (CD36 molecule): involved in, IDA PMID:18162488
- Cib2 (calcium and integrin binding family member 2): involved in, ISS; IEA; ISO
- Cxcl17 (C-X-C motif chemokine ligand 17): involved in, IEA; ISO (occurs in macrophage) PMID:25411203
- F2r (coagulation factor II thrombin receptor): involved in, IDA PMID:20215560
- F2rl1 (F2R like trypsin receptor 1): involved in, IDA PMID:20215560; IEA; ISO
- Ffar1 (free fatty acid receptor 1): involved in, ISS; IBA; IEA; ISO
- Ffar4 (free fatty acid receptor 4): involved in, IMP PMID:27852822; IBA; ISO
- Fkbp1b (FK506 binding protein 1b): acts upstream of or within, IMP (occurs in islets of Langerhans) PMID:19805579 | involved in, ISO; IEA
- Galr1 (galanin receptor 1): involved in, IEA
- Gper1 (G protein-coupled estrogen receptor 1): involved in, IDA PMID:21673097
- Gpr35 (G protein-coupled receptor 35): involved in, ISS; IEA; ISO; ISO (occurs in macrophage) PMID:25411203
- Gpr6 (G protein-coupled receptor 6): acts upstream of or within, IDA PMID:14592418
- Hrh4 (histamine receptor H4): involved in, IEA
- Jak2 (Janus kinase 2): involved in, ISS; ISO; IEA
- Jph2 (junctophilin 2): acts upstream of or within, IMP PMID:10949023
- Ptger3 (prostaglandin E receptor 3 (subtype EP3)): acts upstream of or within, IDA PMID:7945376 | involved in, IBA; ISO; IEA
- Selenot (selenoprotein T): involved in, ISS; ISO; IEA
- Sppl3 (signal peptide peptidase 3): involved in, IDA PMID:25384971
- Swap70 (SWA-70 protein): involved in, IMP PMID:15542837
- Tac4 (tachykinin 4): involved in, IDA PMID:12716968; IBA; ISO
- Trpc2 (transient receptor potential cation channel, subfamily C, member 2): acts upstream of or within, IPI with Itpr1 PMID:10051594
- Trpc6 (transient receptor potential cation channel, subfamily C, member 6): acts upstream of or within, IDA PMID:9368034 | involved in, ISO

Genes annotated directly: involved in, ISO; IEA (25):
Avp, Cav3, Ccl3, Cxcl2, Cxcl3, Edn1, Ednrb, Gata1, Gata2, Gipr, Gnat2, Gng3, Hcrt, Htr2a, Itgav, Mchr1, Nmu, Npff, Oxt, P2ry1, Pkd1, Tacr1, Trpc5, Trpv4, Uts2

Genes annotated directly: involved in, ISO (51):
Adm Agt Bdkrb2 Cacna1c Cacna1g Calca Cckar Ccl1 Cd38 Cd55 Cd55b Crhr1 Cxcl1 Ednra Eif5a Epor Fzd2 Gck Ghrh Gja1 Gna13 Gnb1 Grin1 Grin2a Grm5
Hc Hrh3 Il1b Il2 Itpr1 Itpr3 Kdr Kiss1 Kng1 Kng2 Lrp1 Lrp6 Nmb P2ry2 Pik3cg Pkd2 Pla2g6 Plcg2 Pmch Prkg1 Pth1r Ptk2b Slc8a1 Trhr Trpv1
Uts2r

Genes annotated directly: involved in, IBA (33):
Cxcr6, Avpr2, Ccr2, Ptger4, Ccr7, Cxcr4, Fpr-rs6, Ccr3, Ptgir, Ccrl2, Fpr-rs3, Cmklr1, Ccr9, Cxcr5, Ptger2, C5ar2, Fpr3, Ackr3, Ptgfr, Ackr4, Xcr1, Ccr4, Fpr-rs7, Cx3cr1, Fpr2,
Fpr-rs4, Gpr33, Ptgdr, Ptger1, Adra1d, Cxcr1, Fpr1, Ackr2

Genes annotated directly: involved in, IBA; ISO (14):
- Tac1 (tachykinin 1)
- Cd52 (CD52 antigen)
- Ccr5 (C-C motif chemokine receptor 5)
- Agtr1b (angiotensin II receptor, type 1b)
- Agtr1a (angiotensin II receptor, type 1a)
- Cxcr2 (C-X-C motif chemokine receptor 2)
- C5ar1 (complement component 5a receptor 1)
- Avpr1b (arginine vasopressin receptor 1B)
- Adra1b (adrenergic receptor, alpha 1b)
- Ccr1 (C-C motif chemokine receptor 1)
- Oxtr (oxytocin receptor)
- Ccr1l1 (C-C motif chemokine receptor 1 like 1)
- Adra1a (adrenergic receptor, alpha 1a)
- C3ar1 (complement component 3a receptor 1)

Genes annotated directly: involved in, ISS; ISO (9):
Adcy8 Adcyap1 Cxcl13 Dlg4 Esr1 Ghrl Jak3 Nptn Trpm4

Genes annotated directly: acts upstream of or within, ISO (5):
Abl1, Ric3, Chrna9, Abl2, Chrna10

Genes annotated directly: involved in, IBA; ISO; IEA (4):
Avpr1a Ccr6 Cxcr3 Tbxa2r

Genes annotated directly: involved in, IEA; ISO (6):
- Npy (neuropeptide Y)
- Hmgb1 (high mobility group box 1)
- Glp1r (glucagon-like peptide 1 receptor)
- Galr2 (galanin receptor 2)
- C1qtnf1 (C1q and tumor necrosis factor related protein 1)
- Plcz1 (phospholipase C, zeta 1)

Further genes annotated to more specific terms (24):
Adcyap1r1, Akap5, Asph, Bak1, Bax, Bmp4, Cacna1d, Cacna1i, Cacna2d1, Cacnb3, Cav1, Cd4, Cdk5, Gimap3, Gimap5, Lhcgr, Oga, P2rx4, P2rx7, Ryr2, Slc8a2, Slc8a3, Trpc3, Trpv5

GO term: positive regulation of cytosolic calcium ion concentration
Any process that increases the concentration of calcium ions in the cytosol.
Identifier: GO:0007204
Synonyms: cytosolic calcium ion concentration elevation; elevation of calcium ion concentration in cytosol; elevation of cytosolic calcium ion concentration
Parent terms: is a regulation of biological quality
Child terms with annotated genes: positive regulation of calcium ion transport into cytosol (17); calcium ion transport into cytosol (10); positive regulation of cytosolic calcium ion concentration involved in egg activation (1); positive regulation of presynaptic cytosolic calcium concentration (2)
